Organism: Homo sapiens
Source: Harmonizome dataset GeneRIF Biological Term Annotations
Set type: biological term
Association: gene-biological term associations from literature-supported statements describing functions of genes
Measurement: association by literature curation

Genes (30):
GJA5, TBX20, L1RE1, SNX8, COL1A1, NOTCH1, FBN1, HSPB1, ZFPM2, PRKAA1, GATA4, CYBA, LPP, VANGL2, RXRA, JAG1, GJA1, NTRK3, KCNH2, NKX2-5, POPDC1, GDF1, PLXNA2, GATA6, ALDH1A2,
NPPB, VEGFA, HAND1, TBX1, APOE

Set: fallot
